Signaling by ERBB2 ECD mutants
Homo sapiens, Harmonizome dataset Reactome Pathways 2024

Link: https://reactome.org/PathwayBrowser/#/R-HSA-9665348
Set type: pathway
Association: protein-pathway associations from curated pathways
Measurement: association by literature curation

Genes (16):
HSP90AA1, HRAS, GAB1, SOS1, PIK3CA, GRB2, PIK3R1, CDC37, SHC1, EGFR, KRAS, NRAS, EGF, ERBB2, PLCG1, ERBIN
